Gene set: RPA2
Species: Homo sapiens
Database: Harmonizome dataset MSigDB Cancer Gene Co-expression Modules
Description: replication protein A2, 32kDa.  (NCBI Entrez Gene Database, 6118)
Link: http://www.broadinstitute.org/gsea/msigdb/cards/MORF_RPA2
Set type: co-expressed gene
Association: gene-gene associations by co-expression of genes across collections of microarray samples
Measurement: gene expression by microarray or RNA-seq

Genes (190):
PITPNM1 TCOF1 CELA2A ORC1 DYRK2 HDAC2 ZMYM4 ZBED1 POLR2A CLSTN1 CASP2 TAFAZZIN KHDRBS1 NDST1 PPIE LANCL1 SREBF2 KHNYN MCM2 CDC25C NUDT3 RPS6KA3 IKBKG OTUB1 EBP
TEX261 KDM3B CTDNEP1 MTX1 PHB2 GHITM CS MLEC MCRS1 CAPZA1 METAP1 ASH2L EIF6 EIF1AX GRB2 DDX49 ADAM15 SMNDC1 AP3B1 ALDH4A1 COPS6 TMED9 PFDN1 SUMO2 USP19
NUDT1 SRRM1 GPAA1 B4GALT3 GTF2H3 DDB1 IGSF9B SERP1 NAP1L4 CNOT1 MAP3K11 PARP2 LRPPRC COQ9 CDK2 RPRD2 ZPR1 LSM12 CNOT4 ENTREP3 IFRD2 XPO1 IMMT PLPBP USP5
ABL1 PCBP3 BUB3 RPN1 ZC3H15 EPAS1 ILF2 NFRKB TSFM PRKDC ARL6IP1 PMS2P3 PSMA1 PRPH SMARCC2 NUP188 ARPC4 PDXDC2P-NPIPB14P SUMO4 PSMD2 DDX11 PRPF8 FANCG XPO6 THOP1
PLIN3 SEPTIN7 NELFB SFSWAP MFN2 BRD8 DRG1 DCAF7 CALM2 PABPN1 PGK1 EIF2S2 RAD54L CSK TCEA1 SMARCC1 POLA2 PRPF31 ELK1 LDHA USP11 SNRNP200 OGDH HNRNPL WWOX
GTF2A2 DIAPH1 CRYBA4 ARIH2 AGPAT1 ADSL DNAJC8 AFG3L2 VARS1 EIF3M YWHAQ E2F4 ZBTB35 PARN AATF CAPRIN1 BMI1 PWP1 CNPPD1 PHB1 VAMP3 SMARCD1 GTF2F1 PKMYT1 PDE6D
EML3 FDXR NONO CNP CNTN1 WDR18 HNRNPD HMGN4 EIF3I TIMM17A XPO7 NUP62 GSK3A AP3S1 MEN1 PRKCSH CCT4 PCMT1 PPP1R10 CAD MRPL9 PSD4 CSNK2A1 MGAT1 M6PR
TXLNA ATXN2L VDAC3 PTPN9 PPIF MVK ESYT1 HNRNPA2B1 RXRB RPA2 FKBP15 GRK6 PRKAG1 DEXI DDX18
